MTF1 (metal regulatory transcription factor 1)
Homo sapiens, TFLink, small-scale evidence

Targets (7):
- SNCB (synuclein beta): inferred by curator [TRRUST]; PMID 21386983, 29087512
- MCAT (malonyl-CoA-acyl carrier protein transacylase): inferred by curator [TRRUST]; PMID 15378601, 29087512
- ACO1 (aconitase 1): inferred by curator [TRRUST]; PMID 29087512, 16886906
- PGF (placental growth factor): inferred by curator [TRRUST]; PMID 29087512, 19956853
- SOD1 (superoxide dismutase 1): inferred by curator [TRRUST]; PMID 15378601, 29087512
- GCLC (glutamate-cysteine ligase catalytic subunit): inferred by curator [TRRUST]; PMID 15378601, 29087512
- PRNP (prion protein (Kanno blood group)): inferred by curator [TRRUST]; PMID 29087512, 18990686
